Phenotype: oxidative stress resistance: decreased (menadione | plumbagin)
Species: Saccharomyces cerevisiae S288C
Database: Saccharomyces Genome Database phenotype annotations
Parent terms: is a oxidative stress resistance: decreased

Genes whose perturbation gives this phenotype (1):
- GSH1 (glutamate--cysteine ligase): null, classical genetics PMID:8768524
